Transcription factor: ZNF665 (zinc finger protein 665)
Species: Homo sapiens
Database: ChEA3 tissue library, liver
Content: genes co-expressed with the factor in samples of this tissue

Co-expressed genes (300):
MORN3, RP11-307A17.2, MRPS17P1, NANOG, DRAXIN, ELOCP33, RP11-648O15.1, TERB1, ZNF99, C2orf81, SAG, NPFFR1, ZNF554, TSLIG3C, ZNF793, HMGB1P39, RBM22P2, AC009967.3, PDZD7, SLC36A2, WFDC8, RP11-124D2.7, ZNF556, ZBTB8B, RP13-198D9.4,
SLC52A1, RPS6KA5, ZNF347, ATP1A4, NUDT19, MTFMT, SLC35E3, AC110926.4, ZNF713, OR7D2, PCBD2, AC073065.3, CHST6, AC074019.2, RP11-229P13.2, LRRD1, SLC9A4, FAM227A, TMEM236, SLC24A4, RP11-586D19.1, RP11-809N15.3, HAP1, ZNF382, LRRC57,
CFAP97D1, AP006285.1, AP006285.2, MYT1L, DISP2, AL354828.2, RP1L1, RPS6P20, ZNF506, CYP4F8, RP11-77H9.1, RP11-2I17.1, P2RX5-TAX1BP3, IZUMO2, SLC24A2, MOBP, LRTOMT, DOCK8-AS1, ZBTB8A, PSPN, ZIM3, ZNF716, IGHVII-30-43, C9orf85, TLL2,
RP5-961K14.2, TSPAN10, RNF222, ZNF321P, INGX, CACNG8, PLEKHD1, C1orf167, MGAT4C, PCDH11Y, POLR3K, SLITRK5, TRPM4, KCNA7, NACA4P, UQCRHL, TCF23, AC010886.2, DUSP28, PCDHA9, POU5F1B, AC073551.1, CTB-167G5.6, LRRC74B, RP11-24B13.2,
NME7, NEK5, ZNF766, REXO1L1P, E2F3P2, NMNAT1, RP11-415K20.1, MIEN1, RP11-804M7.1, CCDC122, AC016712.1, CFAP251, AL353898.1, RP11-1035H13.3, RP11-270M14.1, RP11-15G8.1, DDX25, AL049794.1, KIR3DX1, ATAD3C, PPP5D1P, CTD-2521M24.4, ZNF726, MTRFR, ATG10,
ZNF101, PCDH11X, RP11-570L14.1, ADCY2, CCDC30, ACOT11, CALML4, NOSIP, CHST12, CTRC, KCTD19, MYL10, MED18, GOT2P2, RP11-339B9.1, ZNF829, MCF2L2, HINFP, GAPDHP40, ATP5MJ, ZNG1C, CCDC27, RP4-701O16.5, ZNF440, NOS2P3,
SFR1, SELENOW, POTEKP, NOS1, GTF2A2, METTL2B, OPRD1, BCAS4, ZBTB3, MTCO1P25, RP11-390M11.1, C14orf39, RP11-566K19.12, BCL2L15, ZSWIM7, SLC7A14, FUT2, ZNF283, GRAMD4P3, MTND4P30, SLC17A7, WDR31, ZNF26, RPS20P22, MGC2752,
ZNF843, PNLIPRP1, LINC03042, SPINK9, EYS, TFF1, ZNHIT3, AL354828.1, PABIR3, VRK3, OPHN1, C17orf75, PHKG1, KCNG4, TRIM7, AP4S1, DLEU1, TLCD3B, CMB9-22P13.1, RP11-483G21.3, CTC-543D15.1, ZC3H12D, ASB18, LLPH, TRIM13,
RP11-386I23.1, LDHBP1, C4orf36, ANKRD62, RASEF, CTB-102L5.4, RP11-624J6.2, ZNF90, ZDHHC24, ZNF891, YWHAQP5, DEGS2, GYG2P1, ZNF492, PBOV1, TMEM68, ACTG1P9, SPC25, RP11-169L17.3, ZNF383, PLEKHA3, ERN2, POLN, ACBD7, PRSS40A,
ATP5MC3, KB-1980E6.2, TMEM213, CDHR4, ZNF429, EIF4E, AP5S1, ZNG1B, UBXN2A, IGHVII-20-3, NDUFC1, NUDT16L1, RSPH3, MRPL48, SMIM31, METTL2A, KCNC4, ISCA2, ZNF483, ODCP, ZBTB25, HYKK, TMPRSS12, TMEM134, RNFT2,
RP5-859M6.1, EFCAB11, HNRNPA1P54, OR4A14P, LRRC36, DAAM1, PCDHGA6, RP11-49K24.6, DGKB, CFAP107, RP11-791G16.2, KRTAP9-6, DNAAF1, ORC4, AC019109.1, TRMT10B, TMEM239, RP11-111M22.2, ADGRD2, LSMEM2, CTD-2021K4.1, UQCRFS1, ZNF568, ABITRAM, INO80C,
PTCHD1, ZNF791, TMEM179B, RP11-193H5.2, PCDHGA8, UQCRFS1P1, LINC02210, PLGRKT, ZNF567, SDCCAG8, SPIB, MANSC1, MAP1LC3B2, GSG1, MDS2, GAPDHP61, BNIP3P28, LRRTM4, SLC19A4P, C8orf34, TMEM266, RP5-1000K24.2, ZNF333, RP11-382D8.5, PMCHL1
